GO term: response to gonadotropin
Species: Mus musculus
Database: Gene Ontology annotations
Description: Any process that results in a change in state or activity of a cell or an organism (in terms of movement, secretion, enzyme production, gene expression, etc.) as a result of a gonadotropin stimulus.
Identifier: GO:0034698
Synonyms: response to gonadotropin stimulus
Parent terms: is a response to hormone
Child terms with annotated genes: response to follicle-stimulating hormone (22); response to luteinizing hormone (8); response to human chorionic gonadotropin (5); cellular response to gonadotropin stimulus (25)
Aspect: biological process
Evidence codes: IEA electronic annotation; ISS sequence or structural similarity

Genes annotated directly (1):
- Ctsl (cathepsin L): involved in, ISS

Genes annotated directly: involved in, IEA (4):
Lhcgr, Alas1, Star, Inhbb

Further genes annotated to more specific terms (29):
- Por (cytochrome p450 oxidoreductase)
- Epha8 (Eph receptor A8)
- Tgfbr3 (transforming growth factor, beta receptor III)
- Epha3 (Eph receptor A3)
- Srd5a2 (steroid 5 alpha-reductase 2)
- Gata4 (GATA binding protein 4)
- Inhba (inhibin beta-A)
- Wt1 (WT1 transcription factor)
- Pax8 (paired box 8)
- Ednra (endothelin receptor type A)
- Epha5 (Eph receptor A5)
- Efna5 (ephrin A5)
- Npr2 (natriuretic peptide receptor 2)
- Pde4d (phosphodiesterase 4D, cAMP specific)
- Gclc (glutamate-cysteine ligase, catalytic subunit)
- Top1 (topoisomerase (DNA) I)
- Ghsr (growth hormone secretagogue receptor)
- Cyp51 (cytochrome P450, family 51)
- Fshr (follicle stimulating hormone receptor)
- Nsmf (NMDA receptor synaptonuclear signaling and neuronal migration factor)
- Akr1c18 (aldo-keto reductase family 1, member C18)
- Ccna2 (cyclin A2)
- Ppargc1a (peroxisome proliferative activated receptor, gamma, coactivator 1 alpha)
- Notch1 (notch 1)
- Gata6 (GATA binding protein 6)
- Gclm (glutamate-cysteine ligase, modifier subunit)
- Hsp90aa1 (heat shock protein 90, alpha (cytosolic), class A member 1)
- Edn1 (endothelin 1)
- Gata1 (GATA binding protein 1)
